Organism: Homo sapiens
Source: Enrichr library GO Molecular Function 2026
Set type: genes annotated to a Gene Ontology molecular function
Resource: http://www.geneontology.org/

Genes (11):
- PRKCB (protein kinase C beta)
- MAPKAPK3 (MAPK activated protein kinase 3)
- MKNK2 (MAPK interacting serine/threonine kinase 2)
- MAPKAPK2 (MAPK activated protein kinase 2)
- PRKCG (protein kinase C gamma)
- PRKCZ (protein kinase C zeta)
- PRKCA (protein kinase C alpha)
- MAPKAPK5 (MAPK activated protein kinase 5)
- MKNK1 (MAPK interacting serine/threonine kinase 1)
- CAMK4 (calcium/calmodulin dependent protein kinase IV)
- PRKCD (protein kinase C delta)

Gene set: Calcium-dependent Protein Serine/Threonine Kinase Activity (GO:0009931)
